acetylcholine transport
Macaca mulatta, Gene Ontology annotations

The directed movement of acetylcholine into, out of or within a cell, or between cells, by means of some agent such as a transporter or pore. Acetylcholine is an acetic acid ester of the organic base choline and functions as a neurotransmitter, released at the synapses of parasympathetic nerves and at neuromuscular junctions.

Identifier: GO:0015870
Parent terms: is a nitrogen compound transport; is a acetate ester transport
Child terms with annotated genes: acetylcholine uptake (1); acetylcholine secretion (1)
Aspect: biological process
Evidence codes: IBA biological aspect of ancestor; IEA electronic annotation

Genes annotated directly (2):
- SLC22A2 (solute carrier family 22 member 2): involved in, IBA; IEA
- SLC22A1 (solute carrier family 22 member 1): involved in, IBA; IEA

Further genes annotated to more specific terms (2):
SLC18A3, SLC44A4
